Organism: Macaca mulatta
Source: Gene Ontology annotations
Aspect: cellular component
Evidence codes: IEA electronic annotation

Genes annotated directly (3):
- MAMU-DOB (major histocompatibility complex, class II, DO beta): part of, IEA
- PSMB8 (proteasome 20S subunit beta 8): part of, IEA
- TAP2 (transporter 2, ATP binding cassette subfamily B member): part of, IEA

GO term: TAP complex
A heterodimer composed of the subunits TAP1 and TAP2 (transporter associated with antigen presentation). Functions in the transport of antigenic peptides from the cytosol to the lumen of the endoplasmic reticulum.
Identifier: GO:0042825
Synonyms: transporter associated with antigen presentation
Parent terms: is a membrane protein complex; is a endoplasmic reticulum protein-containing complex; part of MHC class I peptide loading complex
